Organism: Homo sapiens
Source: Rat Genome Database disease ontology annotations
Evidence codes: IAGP association of genotype and phenotype; IEP expression pattern

Genes annotated directly (7):
- SET (SET nuclear proto-oncogene): IAGP from ClinVar
- KIT (KIT proto-oncogene, receptor tyrosine kinase): IAGP from ClinVar; IAGP PMID:10362788
- AMHR2 (anti-Mullerian hormone receptor type 2): IEP PMID:17988723
- ST14 (ST14 transmembrane serine protease matriptase): IEP PMID:16439987
- INHA (inhibin subunit alpha): IEP PMID:11720904
- FGFR2 (fibroblast growth factor receptor 2): IAGP PMID:17243131
- POU5F1 (POU class 5 homeobox 1): IEP PMID:15371950

Disease: dysgerminoma
A germ cell cancer that derives from cells that give rise to egg cells.
Identifier: DOID:4441
Synonyms: disgerminoma; disgerminomas; dysgerminomas
Parent terms: is a ovarian cancer; is a germinoma
